Phenotype: Decreased circulating beta-mannosidase activity
Species: Homo sapiens
Database: Human Phenotype Ontology gene annotations
Description: Activity of the enzyme beta-mannosidase below the lower limit of normal. Beta-mannosidase is a lysosomal enzyme that catabolizes oligosaccharides.
Identifier: HP:0034367
Parent terms: is a Abnormal circulating beta-mannosidase activity

Genes with this phenotype in their diseases (1):
- MANBA (mannosidase beta): beta-mannosidosis (OMIM:248510, 1/1)
